placental growth factor receptor activity (GO:0036332)
Homo sapiens, miEAA, GO Annotations indirect mature

microRNAs (18):
hsa-miR-582-5p, hsa-miR-935, hsa-miR-371b-3p, hsa-miR-33b-3p, hsa-miR-8485, hsa-miR-4473, hsa-miR-200b-3p, hsa-miR-200c-3p, hsa-miR-519e-3p, hsa-miR-515-3p, hsa-miR-371a-3p, hsa-miR-100-5p, hsa-miR-6844, hsa-miR-4789-3p, hsa-miR-4671-3p, hsa-miR-5189-3p, hsa-miR-155-5p, hsa-miR-199a-3p
